# dendrite arborization

Organism: Homo sapiens
Source: Harmonizome dataset GO Biological Process Annotations 2025
Set type: biological process
Association: gene-biological process associations from curated gene annotations
Measurement: association by literature curation

Genes (7):
NRP1 CHRFAM7A ZNF365 TAOK2 SEMA3A PTN PHACTR1

Link: http://amigo.geneontology.org/amigo/term/GO:0140059
